# Multiple C2 and transmembrane domain containing (MCTP)

Organism: Homo sapiens
Source: HGNC gene groups

References: PMID:15528213.

Members (2):
- MCTP1 (multiple C2 and transmembrane domain containing 1)
- MCTP2 (multiple C2 and transmembrane domain containing 2)

Identifier: HGNC group 826
